Organism: Mus musculus
Source: MSigDB 2026.2.Mm, Mammalian Phenotype Ontology

Members (21):
Optc, Mmp7, Itgb3, Bmper, Mmp9, Cd82, Vstm4, Ptgs2, Bcl2, Adam15, Lif, Nrp1, Mmp2, Nrarp, Nos2, F3, Angptl4, Dll4, Nostrin, Adam9, Nos3

Gene list: MP_ABNORMAL_INDUCED_RETINA_NEOVASCULARIZATION
any anomaly in the response to conditions which induce the pathological growth of vessels into the retina
Exact source: MP:0009660
